Organism: Rattus norvegicus
Source: Rat Genome Database disease ontology annotations
Evidence codes: ISO sequence orthology

Genes annotated directly (2):
- Setbp1 (SET binding protein 1): ISO from OMIM; ISO from ClinVar PMID:16199547
- Zbtb7a (zinc finger and BTB domain containing 7A): ISO from ClinVar PMID:25741868

Disease: autosomal dominant intellectual developmental disorder 29
An autosomal dominant intellectual developmental disorder that has material basis in an autosomal dominant mutation of the SETBP1 gene on chromosome 18q12.3.
Identifier: DOID:0070059
Synonyms: autosomal dominant mental retardation 29; autosomal dominant non-syndromic intellectual disability 29; intellectual disability, autosomal dominant 29; MRD29
Parent terms: is a autosomal dominant intellectual developmental disorder
